PMC6042247-NIHMS966841-supplement-Sup Table 2.xlsx-Gene Sets-INSM1 INSM1
Homo sapiens, Enrichr library Rummagene transcription factors

Study: PMC6042247
Set type: gene sets mined from supplementary tables of open-access papers
Resource: https://rummagene.com/

Genes (60):
ACOX2, ADCY6, AGMO, AK1, AKAP12, AQP3, ATXN1, CCL7, CCND1, CCNE1, CCRL2, CD81, CDKN1A, DAPP1, DGKH, DKK3, GCH1, H4C1, H4C11, H4C12, H4C13, H4C14, H4C15, H4C16, H4C2,
H4C3, H4C4, H4C5, H4C6, H4C8, H4C9, HMOX1, IL6ST, INHBA, KCNH2, LARGE1, MAP4K2, MMP9, NUDT12, PCOLCE, PHLDB2, PIK3R3, PSCA, PSMA7, RAPGEF3, RGS16, RPS6KA3, SDF2L1, SHC1, SLC19A2,
SOCS2, SOD2, TALDO1, TDO2, TGFA, TLR8, TNNI3, VDAC3, VLDLR, WASL
